intra-Golgi vesicle-mediated transport
Gallus gallus, Gene Ontology annotations

The directed movement of substances within the Golgi, mediated by small transport vesicles. These either fuse with the cis-Golgi or with each other to form the membrane stacks known as the cis-Golgi reticulum (network).

Identifier: GO:0006891
Synonyms: intra-Golgi transport
Parent terms: is a Golgi vesicle transport
Child terms with annotated genes: retrograde transport, vesicle recycling within Golgi (11); inter-Golgi cisterna vesicle-mediated transport (1)
Aspect: biological process
Evidence codes: IBA biological aspect of ancestor; IEA electronic annotation

Genes annotated directly (3):
- COG2 (component of oligomeric golgi complex 2): involved in, IBA; IEA
- COG5 (component of oligomeric golgi complex 5): involved in, IEA; IBA
- TRAPPC10 (trafficking protein particle complex 10): involved in, IBA; IEA

Genes annotated directly: involved in, IBA (10):
COPB1 COPZ1 GOSR2 NSF RAB6A TRAPPC3 TRAPPC3L VTI1A VTI1B YKT6

Genes annotated directly: involved in, IEA (6):
- RAB33B (RAB33B, member RAS oncogene family)
- COG6 (component of oligomeric golgi complex 6)
- COG1 (component of oligomeric golgi complex 1)
- COPB2 (coatomer protein complex subunit beta 2)
- COG3 (component of oligomeric golgi complex 3)
- COPG2 (coatomer protein complex subunit gamma 2)

Further genes annotated to more specific terms (7):
COG4, COG7, DOP1B, DOPEY2, GCOG8, GOLGA5, GOSR1
